GO0009113 purine base biosynthetic process
Homo sapiens, miEAA, miRWalk GO mature

microRNAs (19):
- hsa-miR-26b-5p
- hsa-miR-23a-3p
- hsa-miR-505-3p
- hsa-miR-155-5p
- hsa-miR-425-5p
- hsa-miR-320a-3p
- hsa-miR-98-5p
- hsa-miR-18a-3p
- hsa-let-7e-5p
- hsa-miR-30a-5p
- hsa-miR-744-5p
- hsa-miR-615-3p
- hsa-miR-193b-3p
- hsa-miR-342-3p
- hsa-miR-192-5p
- hsa-miR-125b-5p
- hsa-miR-215-5p
- hsa-miR-484
- hsa-miR-769-5p
